Relations of Homo sapiens COX8A in MSigDB transcription factor motif sets, through Pathway Commons

COX8A has its expression controlled by CREB1; ELK1; ESRRA; MAZ; MECOM; STAT1; YY1.